Organism: Homo sapiens
Source: Enrichr library Jensen COMPARTMENTS
Set type: proteins located in a subcellular compartment
Resource: http://compartments.jensenlab.org/

Genes (17):
AQP1 AXL BICD1 C4B C4BPA DERL1 DYNLT1 FMR1 IFIT1 LMAN1 PI4K2A PI4KA RAB29 SCO1 TAP1 TAP2 TMEM229A

Set: Other organism part
